STAT1 (signal transducer and activator of transcription 1)
Homo sapiens, ChEA3, Enrichr query co-occurrence library

Content: the 300 genes that most often appear with the factor in gene lists submitted for enrichment analysis

Co-occurring genes (297):
IFIT3 ISG15 CXCL10 SEC14L2 IFIT1 IRF1 IFI44 PARP9 IFIT2 IFIH1 IRF7 GBP2 OAS2 MX1 PSMB9 PARP14 RSAD2 XAF1 IFI35 USP18 PSMB8 RIGI IRF9 LGALS3BP STAT2
UBE2L6 SAMD9L B2M IFITM3 OAS3 DDX60 STAT3 OASL NCOA3 EIF2AK2 BST2 RTP4 FOS GBP4 ICAM1 CMPK2 EGR1 HERC6 DTX3L PARP12 IFITM1 JUN OAS1 SP110 EPSTI1
TNFSF10 PLSCR1 CCL5 MX2 GBP1 ISG20 BHLHE40 IFI27 CDKN1A IFI44L CCL2 WARS1 GBP3 NMI LAP3 IFI6 LY6E GBP5 SP100 CD274 RNF213 CD74 CD44 SAMHD1 MYC
HOOK2 PSME2 NFKBIA PSMB10 AURKB DHX58 HIF1A VIM TNFAIP3 THBS1 SEC14L3 FN1 CEBPB NAMPT ATF3 ZBP1 NLRC5 ADAR HELZ2 SOCS3 CTSS DDR2 CCND1 ANXA1 TGM2
CASP1 HMOX1 TRIM21 TRAF3 PML TXNIP CXCR4 PSME1 LGALS9 PXDN IRF8 MT2A TGFBI IFI16 DDIT4 IL1B NFKB1 TAPBP ANXA2 PTPRC SOCS1 CXXC1 UBA7 LYN ZFP36
CTSC C3 PTGS2 SLFN5 IER3 EPRS1 PRNP TRIM22 DUSP6 CXCL9 GRN LGALS1 DUSP12 SOD2 ZNFX1 IFITM2 BIRC3 ACTB TOP2A LGALS3 IL6 SERPINE1 RGS2 ZC3HAV1 TIMP1
ETS1 JUNB JAK2 MYD88 RAC2 GADD45B CXCL2 HSPA8 SMAD3 KLF4 PMAIP1 SERPING1 SGK1 SLC38A1 CSTB IRGM KLF6 MYH9 TRIM25 NFKBIZ HSPB1 SAMD9 FASN TFRC IFI30
HERC5 BATF2 S100A4 HSP90AA1 LDHA ITGB2 CFB APOL6 VCAM1 CTSB S100A8 IQGAP1 LMNA ACTN1 POLR1G CTDSP2 AHNAK LGMN CEBPD COL1A1 TOX4 PLAU STAT4 S100A10 ABCA1
FTH1 PKM CXCL8 PLEK CCND2 DLEC1 CAV1 TGFBR2 CASP4 LGALS13 BCL6 PLAUR NDRG1 CCN2 SRGN ANXA5 CDK1 MTHFD2 ITM2C ID2 TINAGL1 PKN1 CORO1A TLR2 GAPDH
ARHGDIB HSPA5 GLRX ZFP36L1 MMP9 FABP5P1 APOE NIBAN1 TAGLN2 NR3C1 FGL2 PFKFB3 MCL1 ADM MSN MVP CXCL11 VCAN GADD45A VEGFA S100A9 MARCKS RRM2 TNC MYOF
ENO1 CTSD FLNB DNPEP S100A11 TNFAIP2 SLC15A3 FLNA SHISA5 IL1RN CD38 EGR2 CLIC4 PHLDA1 TLR3 FYN S100A6 HSP90B1 LCN2 TNFSF13B SQSTM1 C1QB CCNA2 APP MTCH1
IL7R CXCL1 EGFR MKI67 HSPA1A PDPK1 BCL3 SLC2A1 TRIB1 CD40 PARP10 NFKB2 SPARC GCH1 MLKL BASP1 PIK3R1 CLU CD14 CSRP1 ITGA6 PPARG
